Transcription factor: MSS11 (Mss11p)
Species: Saccharomyces cerevisiae
Database: TFLink, small-scale evidence

Targets (6):
- AQY2 (Aqy2p): tag visualisation by enzyme assay [Yeastract]; PMID 24170807, 19889095
- FLO1 (flocculin FLO1): array technology/partial DNA sequence identification by hybridization,northern blot,reverse transcription pcr [Yeastract]; PMID 24170807, 22384390, 16568252, 23268448
- FLO11 (Flo11p): array technology/partial DNA sequence identification by hybridization,northern blot,proximity labelling technology,quantitative reverse transcription pcr,tag visualisation by enzyme assay [Yeastract]; PMID 15466424, 10515942, 25009170, 23268448, 20333241, 22384390 and 4 more
- NCA3 (SUN family protein NCA3): reverse transcription pcr [Yeastract]; PMID 22384390, 24170807
- PUN1 (Pun1p): reverse transcription pcr [Yeastract]; PMID 20228058, 24170807
- SKS1 (putative serine/threonine protein kinase SKS1): chromatin immunoprecipitation array,reverse transcription pcr [Yeastract]; PMID 15343339, 24603354, 24170807
